Set: MP_INCREASED_OPACITY_OF_VITREOUS_BODY
Species: Mus musculus
Database: MSigDB 2026.2.Mm, Mammalian Phenotype Ontology
Description: the transparent gel filling the inner portion of the eyeball between the lens and retina becomes cloudy and impervious to light
Exact source: MP:0002700

Members (5):
Asxl1 Bmp4 Kat14 Trp53 Ttr
